Organism: Homo sapiens
Source: miEAA, GO Annotations indirect mature

microRNAs (14):
hsa-miR-1260b, hsa-miR-192-3p, hsa-miR-26b-5p, hsa-miR-30a-3p, hsa-miR-30d-3p, hsa-miR-30e-3p, hsa-miR-4703-3p, hsa-miR-4733-5p, hsa-miR-4762-5p, hsa-miR-4776-3p, hsa-miR-511-3p, hsa-miR-622, hsa-miR-662, hsa-miR-769-5p

microRNA set: propionyl-CoA C2-trimethyltridecanoyltransferase activity (GO:0050632)
